Organism: Homo sapiens
Source: HumanCyc, ConsensusPathDB

Genes (9):
ALDH1A3, ALDH1A2, RBP2, RBP1, SDR16C5, RBP4, RBP5, ALDH1A1, RDH16

Pathway: retinoate biosynthesis I
